Organism: Mus musculus
Source: miEAA, miRBase Seed family mature

microRNAs (2):
mmu-miR-5129-3p mmu-miR-455-5p

microRNA set: AUGUGCC
